Gene set: PMC10330983-ab-22-0432-Supplementary-Table-10.pdf-101-TGFBR1 TGFBR1
Species: Homo sapiens
Database: Enrichr library Rummagene kinases
Study: PMC10330983
Set type: gene sets mined from supplementary tables of open-access papers
Resource: https://rummagene.com/

Genes (11):
TGFBR1, TMLHE, TMTC2, TMEM35A, TMEM38A, SLC35D4, TMED8, TM4SF4, TLK1, CNOT12, TMEM108
